# regulation of synaptic transmission, glutamatergic

Organism: Caenorhabditis elegans
Source: Gene Ontology annotations
Aspect: biological process
Evidence codes: IBA biological aspect of ancestor

Any process that modulates the frequency, rate or extent of glutamatergic synaptic transmission, the process of communication from a neuron to another neuron across a synapse using the neurotransmitter glutamate.

Genes annotated directly: involved in, IBA (5):
C30A5.10, F35H10.10, mgl-1, mgl-2, mgl-3

Further genes annotated to more specific terms (3):
- sol-2 (CUB domain-containing protein)
- stg-1 (STarGazin (mammalian calcium channel) homolog)
- sol-1 (Suppressor of lurcher protein 1)

Identifier: GO:0051966
Parent terms: is a modulation of chemical synaptic transmission
Regulates: regulates synaptic transmission, glutamatergic
Child terms with annotated genes: positive regulation of synaptic transmission, glutamatergic (3)
